Organism: Mus musculus
Source: Alliance of Genome Resources disease annotations
Evidence codes: IEA electronic annotation

Associated genes (1):
- Cd247 (CD247 antigen): implicated via orthology, IEA based on CD247 (Hsa)

Disease: immunodeficiency 25
A T cell deficiency characterized by decreased T cell counts, normal B cell counts, and eosinophilia that has material basis in homozygous or compound heterozygous mutation in the CD247 gene on chromosome 1q24.2.
Identifier: DOID:0111942
Synonyms: CD247-related disorder; IMD25; immunodeficiency due to defect in CD3-zeta
Parent terms: is a autosomal recessive disease; is a T cell deficiency
